cell surface furrow
Homo sapiens, Harmonizome dataset GO Cellular Component Annotations 2015

A furrow that may be found on the cell surface. Examples are the cleavage furrow observed during cytokinesis in animal cells, and the cingulum and sulcus found in some dinoflagellates. (Gene Ontology, GO_0097610)

Link: http://amigo.geneontology.org/amigo/term/GO:0097610
Set type: cellular component

Genes (45):
ARF6, CEP55, DCTN3, ECT2, FSD1, ITGB1, LIMA1, MASTL, MEN1, MYH10, MYH9, MYLK, NDE1, NF2, OR2A4, PDXP, PITPNM1, PKN1, PKN2, PLCD3, PLEKHG6, PLK4, PPP1CC, PSTPIP1, RAB11A,
RAB11FIP3, RAB11FIP4, RAB21, RACGAP1, RALA, RDX, RHOA, RHOB, RHOC, SEPTIN12, SEPTIN2, SEPTIN6, SEPTIN7, SPIRE1, SPIRE2, SSH1, STAMBP, SVIL, TPM3, ZFYVE19
